Organism: Schizosaccharomyces pombe
Source: PomBase single-locus phenotype annotations

Genes whose perturbation gives this phenotype (1):
- cuf2 (Cu metalloregulatory transcription factor Cuf2): cuf2delta (deletion, transcript expression level) PMID:22558440

Phenotype: increased level of middle meiotic gene mRNA during late meiosis
A cell phenotype observed in late meiosis in which the amount of RNA transcribed from middle meiotic genes measured in a cell is higher than normal. Middle meiotic genes are normally transcribed during meiotic nuclear division.
Identifier: FYPO:0001891
Synonyms: increased level of middle meiosis gene mRNA during late meiosis; increased level of middle meiotic gene RNA during late meiosis; increased level of middle meiotic gene RNA during late meiotic nuclear division; increased level of middle meiotic gene transcripts during late meiosis; increased RNA level of middle meiotic genes during late meiosis
Parent terms: is a increased RNA level during meiotic cell cycle
